microRNA set: hsa circ 0058514
Species: Homo sapiens
Database: miEAA, NPInter mature

microRNAs (1):
hsa-miR-195-3p
